3-oxo-5-alpha-steroid 4-dehydrogenase activity
Macaca mulatta, Gene Ontology annotations

Catalysis of the reaction: a 3-oxo-5-alpha-steroid + acceptor = a 3-oxo-delta(4)-steroid + reduced acceptor.

Identifier: GO:0003865
Parent terms: is a steroid dehydrogenase activity, acting on the CH-CH group of donors
Child terms with annotated genes: 3-oxo-5-alpha-steroid 4-dehydrogenase (NADP+) activity (3)
Aspect: molecular function
Evidence codes: IBA biological aspect of ancestor; IEA electronic annotation

Genes annotated directly (2):
- SRD5A1 (steroid 5 alpha-reductase 1): enables, IBA; IEA
- SRD5A2 (steroid 5 alpha-reductase 2): enables, IBA; IEA

Further genes annotated to more specific terms (1):
- SRD5A3 (steroid 5 alpha-reductase 3)
